SCRIPTAID
Homo sapiens, DGIdb

Targets (12):
- CFTR (CF transmembrane conductance regulator): DTC
- HDAC1 (histone deacetylase 1): inhibitor; DTC, GuideToPharmacology, TTD
- HDAC10 (histone deacetylase 10): DTC
- HDAC11 (histone deacetylase 11): DTC
- HDAC2 (histone deacetylase 2): inhibitor; DTC, GuideToPharmacology
- HDAC3 (histone deacetylase 3): inhibitor; DTC, GuideToPharmacology
- HDAC4 (histone deacetylase 4): inhibitor; DTC, GuideToPharmacology
- HDAC5 (histone deacetylase 5): inhibitor; DTC, GuideToPharmacology
- HDAC6 (histone deacetylase 6): inhibitor; DTC, GuideToPharmacology
- HDAC7 (histone deacetylase 7): inhibitor; DTC, GuideToPharmacology
- HDAC8 (histone deacetylase 8): inhibitor; DTC, GuideToPharmacology
- HDAC9 (histone deacetylase 9): inhibitor; DTC, GuideToPharmacology
